Organism: Schizosaccharomyces pombe
Source: PomBase single-locus phenotype annotations

Genes whose perturbation gives this phenotype (1):
- cut14 (condensin complex SMC subunit Smc2): cut14+ (wild_type, Knockdown, microscopy) PMID:33153481

Phenotype: decreased DNA volume
A cell phenotype observed in the vegetative growth phase of the life cycle in which DNA occupies a smaller portion of the total nuclear volume than normal. The nuclear volume itself may be normal.
Identifier: FYPO:0007516
Synonyms: decreased DNA volume during vegetative growth; reduced DNA volume
Parent terms: is a abnormal subcellular component during vegetative growth; is a abnormal nucleus
